Organism: Homo sapiens
Source: Orphanet rare diseases and associated genes

Associated genes (2):
- ETV6 (ETS variant transcription factor 6): part of a fusion gene, PMID:12165445 PMID:16681692
- NTRK3 (neurotrophic receptor tyrosine kinase 3): part of a fusion gene, PMID:12165445 PMID:16681692

Disease: Congenital mesoblastic nephroma
A rare renal tumor characterized by a unilateral, solitary, well demarcated, mesenchymal/myofibroblastic neoplasm occurring in very young children. Histopathologically, three subtypes (classic, cellular, and mixed) can be distinguished. The tumor most commonly involves the renal sinus and is typically discovered as a palpable abdominal mass. Patients may also present with hypertension or hematuria, rarely with hypercalcemia or hyperreninemia. Prenatal presentation, usually with polyhydramnios, is not infrequent. The most important prognostic factor is completeness of surgical resection. Overall, malignant potential is low and clinical outcome favorable.
Identifier: ORPHA:2665
Parent terms: is a Rare renal tumor; is a Rare disorder potentially indicated for kidney transplant
